Organism: Xenopus tropicalis
Source: Gene Ontology annotations
Aspect: cellular component
Evidence codes: IBA biological aspect of ancestor

Genes annotated directly (3):
- snap91 (synaptosome associated protein 91kDa): is active in, IBA
- picalm (phosphatidylinositol binding clathrin assembly protein): is active in, IBA
- picalml (phosphatidylinositol binding clathrin assembly protein like): is active in, IBA

GO term: extrinsic component of presynaptic endocytic zone membrane
The component of the presynaptic endocytic zone membrane consisting of gene products and protein complexes that are loosely bound to one of its surfaces, but not integrated into the hydrophobic region.
Identifier: GO:0098894
Parent terms: is a extrinsic component of presynaptic membrane; part of presynaptic endocytic zone membrane
